Organism: Xenopus laevis
Source: Gene Ontology annotations
Aspect: biological process
Evidence codes: IEA electronic annotation; ISS sequence or structural similarity

Genes annotated directly (1):
- lamtor1.S (late endosomal/lysosomal adaptor, MAPK and MTOR activator 1 S homeolog): acts upstream of or within, IEA; ISS

Further genes annotated to more specific terms (2):
popdc1.L popdc1.S

GO term: regulation of receptor recycling
Any process that modulates the frequency, rate, or extent of receptor recycling.
Identifier: GO:0001919
Parent terms: is a regulation of signaling; is a regulation of macromolecule metabolic process
Regulates: regulates receptor recycling
Child terms with annotated genes: positive regulation of receptor recycling (2)
